inferior posterior slope
Drosophila melanogaster, Alliance of Genome Resources curated wild-type expression

Inferior (ventral) part of the posterior slope. It flanks both sides of the esophagus, and is posterior and medial to the wedge. Below the plane of the inferior VLP commissure and the posterior optic commissure.

Identifier: FBbt:00045046
Synonyms: IPS; ventral postcommissural VMC; VMCpov
Parent terms: is a synaptic neuropil subdomain; part of posterior slope

Genes expressed here (1):
- TyrR (Tyramine receptor): (adult stage, in situ reporter) PMID:27498566
